Immunodeficiency 134 (Epstein-Barr virus-specific)
Homo sapiens, Rat Genome Database disease ontology annotations

An autosomal recessive immunologic disorder characterized by the onset of severe EBV-related illnesses in early childhood or in the second decade of life, caused by homozygous or compound heterozygous mutation in the IL27RA gene on chromosome 19p13.

Identifier: DOID:9009404
Synonyms: IMD134
Parent terms: is a primary immunodeficiency disease
Evidence codes: IAGP association of genotype and phenotype

Genes annotated directly (1):
- IL27RA (interleukin 27 receptor subunit alpha): IAGP from ClinVar; IAGP from OMIM
